# vitellogenesis

Organism: Mus musculus
Source: Gene Ontology annotations
Aspect: biological process
Evidence codes: IMP mutant phenotype

The production of yolk. Yolk is a mixture of materials used for embryonic nutrition.

Genes annotated directly (4):
- Sos1 (SOS Ras/Rac guanine nucleotide exchange factor 1): acts upstream of or within, IMP PMID:9030684
- Fosl1 (fos-like antigen 1): acts upstream of or within, IMP PMID:11044407
- Zmiz1 (zinc finger, MIZ-type containing 1): acts upstream of or within, IMP PMID:17967885
- Etv6 (ets variant 6): acts upstream of or within, IMP PMID:9250681

Identifier: GO:0007296
Synonyms: yolk formation; yolk production
Parent terms: is a cytoplasm organization; part of female gamete generation
